Prdm15 (PR domain containing 15)
Mus musculus, TransmiR v3, ChIP-seq

Level 1: binding at a predicted promoter (71):
mmu-mir-8097, mmu-mir-7078, mmu-mir-3535, mmu-mir-6240, mmu-mir-6999, mmu-mir-3473d, mmu-mir-6385, mmu-mir-7229, mmu-mir-1271, mmu-mir-34c, mmu-mir-200c, mmu-mir-3063, mmu-mir-6899, mmu-mir-7024, mmu-mir-6929, mmu-mir-187, mmu-mir-12205, mmu-mir-1897, mmu-mir-342, mmu-mir-101c, mmu-mir-212, mmu-mir-7000, mmu-mir-7077, mmu-mir-692-2, mmu-mir-3074-1,
mmu-mir-491, mmu-mir-9-2, mmu-mir-6394, mmu-mir-6546, mmu-mir-5103, mmu-mir-8120, mmu-mir-7016, mmu-mir-135b, mmu-mir-7578, mmu-mir-7019, mmu-mir-219b, mmu-mir-12185, mmu-mir-5615-1, mmu-mir-132, mmu-mir-708, mmu-let-7i, mmu-mir-1231, mmu-mir-762, mmu-mir-7682, mmu-mir-497b, mmu-mir-12193, mmu-mir-9-3, mmu-mir-6956, mmu-mir-664, mmu-mir-34b,
mmu-mir-1902, mmu-mir-1942, mmu-mir-5124a, mmu-mir-6236, mmu-mir-6352, mmu-mir-1970c, mmu-mir-330, mmu-mir-204, mmu-mir-1945, mmu-mir-10a, mmu-mir-6911, mmu-mir-7671, mmu-mir-1982, mmu-mir-804, mmu-mir-5136, mmu-mir-218-1, mmu-mir-6380, mmu-mir-21a, mmu-mir-141, mmu-mir-10b, mmu-mir-1893

Level 2: binding at a promoter supported by high-throughput data (102):
mmu-let-7e, mmu-let-7g, mmu-mir-101b, mmu-mir-103-2, mmu-mir-1192, mmu-mir-125a, mmu-mir-155, mmu-mir-15b, mmu-mir-16-2, mmu-mir-1668, mmu-mir-1927, mmu-mir-193a, mmu-mir-1943, mmu-mir-1947, mmu-mir-1948, mmu-mir-195a, mmu-mir-1962, mmu-mir-200a, mmu-mir-200b, mmu-mir-26a-2, mmu-mir-26b, mmu-mir-2861, mmu-mir-3064, mmu-mir-3069, mmu-mir-3073a,
mmu-mir-3075, mmu-mir-3088, mmu-mir-3093, mmu-mir-31, mmu-mir-3101, mmu-mir-320, mmu-mir-322, mmu-mir-33, mmu-mir-345, mmu-mir-3473g, mmu-mir-3474, mmu-mir-351, mmu-mir-3960, mmu-mir-3971, mmu-mir-429, mmu-mir-450a-1, mmu-mir-450a-2, mmu-mir-450b, mmu-mir-466q, mmu-mir-486a, mmu-mir-497a, mmu-mir-503, mmu-mir-5046, mmu-mir-5122, mmu-mir-5123,
mmu-mir-542, mmu-mir-546, mmu-mir-5624, mmu-mir-5625, mmu-mir-5709, mmu-mir-5710, mmu-mir-6241, mmu-mir-6353, mmu-mir-6392, mmu-mir-6539, mmu-mir-6898, mmu-mir-690, mmu-mir-6917, mmu-mir-6919, mmu-mir-6940, mmu-mir-6946, mmu-mir-6948, mmu-mir-6951, mmu-mir-6955, mmu-mir-6964, mmu-mir-6967-1, mmu-mir-6967-2, mmu-mir-6973b, mmu-mir-6984, mmu-mir-6989,
mmu-mir-6990, mmu-mir-6992, mmu-mir-6998, mmu-mir-7001, mmu-mir-7002, mmu-mir-7023, mmu-mir-7027, mmu-mir-7030, mmu-mir-7035, mmu-mir-7040, mmu-mir-7051, mmu-mir-7063, mmu-mir-7069, mmu-mir-7083, mmu-mir-7115, mmu-mir-7116, mmu-mir-721, mmu-mir-7226, mmu-mir-7227, mmu-mir-7236, mmu-mir-7650, mmu-mir-7653, mmu-mir-7a-1, mmu-mir-8090, mmu-mir-8106,
mmu-mir-9-1, mmu-mir-99b
